# negative regulation of T-helper 17 cell differentiation

Organism: Macaca mulatta
Source: Gene Ontology annotations
Aspect: biological process
Evidence codes: IEA electronic annotation

Any process that stops, prevents or reduces the frequency, rate or extent of T-helper 17 cell differentiation.

Genes annotated directly: involved in, IEA (8):
ASCL2, FOXP3, IL2, RC3H1, RC3H2, SMAD7, TBX21, ZC3H12A

Further genes annotated to more specific terms (3):
STAT5A, CD69, LOXL3

Identifier: GO:2000320
Parent terms: is a negative regulation of immune effector process; is a negative regulation of T-helper cell differentiation; is a negative regulation of T-helper 17 type immune response; is a regulation of T-helper 17 cell differentiation
Regulates: negatively regulates T-helper 17 cell differentiation
Child terms with annotated genes: negative regulation of T-helper 17 cell lineage commitment (4)
